Organism: Caenorhabditis elegans
Source: Alliance of Genome Resources disease annotations
Evidence codes: IEA electronic annotation

Associated genes (2):
- pfn-3 (Profilin-3): implicated via orthology, IEA based on PFY1 (Sce)
- pfn-1 (Profilin-1): implicated via orthology, IEA based on PFY1 (Sce)

Disease: amyotrophic lateral sclerosis type 18
An amyotrophic lateral sclerosis that has material basis in mutation in the PFN1 gene on chromosome 17.
Identifier: DOID:0060209
Synonyms: ALS18; amyotrophic lateral sclerosis 18; PFN1-RELATED CONDITION
Parent terms: is a amyotrophic lateral sclerosis
